# mmu-miR-5619-5p

Organism: Mus musculus
Source: DIANA-TarBase v9

Targets supported by HITS-CLIP (1):
- Birc6 (baculoviral IAP repeat-containing 6)
